# AT2G15740 binding targets

Organism: Arabidopsis thaliana
Source: Plant Cistrome DAP-seq (O'Malley et al. 2016)
Assay: DAP-seq on native, methylated leaf genomic DNA
Peaks: 3257
Target rule: peak summit from 1,000 bp upstream to 200 bp downstream of the gene start

Genes with a peak near their start (1383):
2-Cys Prx B, 3xHMG-box1, AAP1, AAP8, AAR3, ABA2, ABCG31, ABCG32, ABCG37, ABCI10, ABCI18, ABCI20, ABR1, ACA11, ACA4, ACA8, ACR12, ACX4, ACYB-2, ADT2, ADT6, AGL30, AGL78, AGP20, AHG1,
AK-LYS1, ALA3, ALDH7B4, ALE2, ALF4, ALG3, ALMT9, ALPHA-SNAP2, APK4, APM1, APTX, APY1, ARA-2, ARFB1B, ARI11, ARI8, ARI9, ASHH3, ASHH4, ASY1, AT1G01670, AT1G02670, AT1G02700, AT1G02960, AT1G03370,
AT1G03640, AT1G03687, AT1G03760, AT1G04340, AT1G04684, AT1G05270, AT1G05430, AT1G05660, AT1G05670, AT1G06030, AT1G07210, AT1G07310, AT1G07920, AT1G07930, AT1G08592, AT1G09157, AT1G10390, AT1G10720, AT1G11100, AT1G11110, AT1G11510, AT1G11520, AT1G11780, AT1G11800, AT1G12150,
AT1G12160, AT1G12244, AT1G12530, AT1G12540, AT1G12650, AT1G12663, AT1G13030, AT1G13040, AT1G13350, AT1G13670, AT1G13820, AT1G14205, AT1G14225, AT1G14688, AT1G15150, AT1G15930, AT1G15970, AT1G16040, AT1G16310, AT1G17145, AT1G17160, AT1G18335, AT1G18415, AT1G18430, AT1G18440,
AT1G18530, AT1G19170, AT1G19190, AT1G19290, AT1G19310, AT1G20100, AT1G20110, AT1G20225, AT1G20230, AT1G20240, AT1G20480, AT1G20770, AT1G20890, AT1G21281, AT1G21928, AT1G21930, AT1G21950, AT1G21975, AT1G22270, AT1G22660, AT1G22790, AT1G23030, AT1G23100, AT1G24510, AT1G24530,
AT1G24600, AT1G26550, AT1G27050, AT1G27060, AT1G27120, AT1G27750, AT1G28060, AT1G28140, AT1G28180, AT1G28690, AT1G28815, AT1G29041, AT1G29530, AT1G29540, AT1G29760, AT1G30290, AT1G30300, AT1G30475, AT1G30515, AT1G30630, AT1G30640, AT1G30814, AT1G30860, AT1G31410, AT1G32430,
AT1G34150, AT1G34220, AT1G34418, AT1G34630, AT1G35510, AT1G36050, AT1G43580, AT1G45248, AT1G47380, AT1G48550, AT1G48560, AT1G48690, AT1G48698, AT1G49180, AT1G49520, AT1G49650, AT1G50720, AT1G51370, AT1G51380, AT1G51720, AT1G52325, AT1G52350, AT1G52360, AT1G52590, AT1G52600,
AT1G52670, AT1G52990, AT1G53260, AT1G53540, AT1G53770, AT1G53980, AT1G54110, AT1G55040, AT1G55160, AT1G56220, AT1G56345, AT1G56350, AT1G59833, AT1G59910, AT1G59960, AT1G60240, AT1G60770, AT1G60783, AT1G61020, AT1G61030, AT1G61410, AT1G61415, AT1G61690, AT1G61700, AT1G61780,
AT1G61890, AT1G62120, AT1G62680, AT1G62820, AT1G63850, AT1G63980, AT1G64185, AT1G64450, AT1G65370, AT1G65720, AT1G66760, AT1G67170, AT1G67390, AT1G67460, AT1G67470, AT1G67910, AT1G67920, AT1G68526, AT1G68770, AT1G69630, AT1G69710, AT1G69910, AT1G69980, AT1G70350, AT1G70360,
AT1G70770, AT1G71060, AT1G71170, AT1G71280, AT1G71290, AT1G72090, AT1G72140, AT1G72190, AT1G72290, AT1G72820, AT1G73180, AT1G73510, AT1G73875, AT1G75230, AT1G75400, AT1G75890, AT1G76110, AT1G76140, AT1G76600, AT1G76770, AT1G77122, AT1G77420, AT1G77655, AT1G77730, AT1G77770,
AT1G78040, AT1G78140, AT1G78150, AT1G78172, AT1G78280, AT1G78840, AT1G78865, AT1G80130, AT1G80200, AT1G80400, AT1G80470, AT1G80610, AT1G80620, AT1G80630, AT2G01008, AT2G01020, AT2G01021, AT2G01023, AT2G01090, AT2G01410, AT2G02061, AT2G02370, AT2G02630, AT2G03360, AT2G05752,
AT2G05755, AT2G07687, AT2G08986, AT2G13422, AT2G15910, AT2G17845, AT2G18090, AT2G18240, AT2G19180, AT2G19310, AT2G19320, AT2G19340, AT2G19350, AT2G19730, AT2G19790, AT2G19930, AT2G19940, AT2G20110, AT2G20760, AT2G21960, AT2G22600, AT2G22795, AT2G23070, AT2G23790, AT2G23970,
AT2G24030, AT2G24550, AT2G24945, AT2G24990, AT2G25250, AT2G25280, AT2G25310, AT2G25740, AT2G26695, AT2G26920, AT2G27090, AT2G27200, AT2G27460, AT2G28090, AT2G28460, AT2G30120, AT2G30530, AT2G31600, AT2G31610, AT2G31800, AT2G31810, AT2G32060, AT2G32220, AT2G32730, AT2G32970,
AT2G33180, AT2G33430, AT2G34380, AT2G34620, AT2G34985, AT2G35680, AT2G35820, AT2G36300, AT2G37000, AT2G37290, AT2G37530, AT2G37585, AT2G37960, AT2G38365, AT2G38570, AT2G38580, AT2G38680, AT2G39490, AT2G39500, AT2G39518, AT2G39580, AT2G39750, AT2G40650, AT2G40660, AT2G40800,
AT2G40860, AT2G41160, AT2G41640, AT2G41750, AT2G41760, AT2G41790, AT2G41960, AT2G42110, AT2G42390, AT2G42670, AT2G42720, AT2G43300, AT2G43465, AT2G43550, AT2G44020, AT2G44030, AT2G44140, AT2G44860, AT2G45010, AT2G45434, AT2G45620, AT2G45700, AT2G45710, AT2G45720, AT2G45730,
AT2G46160, AT2G46170, AT2G46200, AT2G46520, AT2G46900, AT2G46915, AT2G46995, AT2G47020, AT2G47680, AT2G47690, AT2G47710, AT2G47720, AT2G47830, AT2G47844, AT2G47850, AT2G47960, AT3G01010, AT3G01160, AT3G01170, AT3G01210, AT3G01450, AT3G01580, AT3G02330, AT3G02340, AT3G02420,
AT3G03100, AT3G03170, AT3G03405, AT3G03410, AT3G03420, AT3G03440, AT3G03560, AT3G03570, AT3G04160, AT3G04650, AT3G04780, AT3G05700, AT3G06200, AT3G06480, AT3G06600, AT3G06962, AT3G07185, AT3G07470, AT3G07480, AT3G07580, AT3G07590, AT3G07620, AT3G07820, AT3G08000, AT3G08790,
AT3G08930, AT3G09250, AT3G09410, AT3G09430, AT3G09470, AT3G09480, AT3G09490, AT3G10210, AT3G11100, AT3G11250, AT3G11920, AT3G12170, AT3G12345, AT3G12350, AT3G12410, AT3G12440, AT3G12470, AT3G13410, AT3G14060, AT3G14595, AT3G14700, AT3G14960, AT3G15010, AT3G15160, AT3G15604,
AT3G15605, AT3G15740, AT3G15750, AT3G15780, AT3G15920, AT3G15930, AT3G16990, AT3G17080, AT3G17100, AT3G17550, AT3G17560, AT3G18350, AT3G18535, AT3G18840, AT3G18880, AT3G18950, AT3G18957, AT3G18960, AT3G19690, AT3G19780, AT3G20170, AT3G20510, AT3G21120, AT3G21330, AT3G21660,
AT3G21781, AT3G22100, AT3G22720, AT3G22723, AT3G23170, AT3G23605, AT3G23740, AT3G24020, AT3G24068, AT3G24070, AT3G24080, AT3G24230, AT3G24518, AT3G24730, AT3G24740, AT3G25160, AT3G25840, AT3G25855, AT3G25880, AT3G26050, AT3G26360, AT3G26580, AT3G26630, AT3G26950, AT3G27050,
AT3G27340, AT3G27520, AT3G27540, AT3G28956, AT3G28958, AT3G29075, AT3G32940, AT3G41761, AT3G42725, AT3G44690, AT3G44970, AT3G45210, AT3G45443, AT3G45620, AT3G45638, AT3G45770, AT3G46050, AT3G46630, AT3G48275, AT3G48810, AT3G49051, AT3G49340, AT3G49744, AT3G49770, AT3G49990,
AT3G50370, AT3G50380, AT3G50790, AT3G50845, AT3G50850, AT3G50860, AT3G51010, AT3G51890, AT3G52030, AT3G52120, AT3G52480, AT3G52605, AT3G53360, AT3G53370, AT3G53470, AT3G54440, AT3G54625, AT3G55070, AT3G55140, AT3G55540, AT3G55640, AT3G56020, AT3G56260, AT3G56270, AT3G56350,
AT3G56360, AT3G56470, AT3G56720, AT3G57072, AT3G57490, AT3G58150, AT3G58180, AT3G58430, AT3G58510, AT3G58630, AT3G58795, AT3G59052, AT3G59480, AT3G59910, AT3G59950, AT3G60075, AT3G60110, AT3G60480, AT3G60972, AT3G61160, AT3G61180, AT3G61340, AT3G61560, AT3G61840, AT3G62200,
AT3G62245, AT3G62710, AT3G63070, AT4G00040, AT4G00085, AT4G00090, AT4G00610, AT4G01000, AT4G01040, AT4G01200, AT4G01570, AT4G01590, AT4G01593, AT4G01870, AT4G02210, AT4G02220, AT4G02405, AT4G02660, AT4G03010, AT4G03030, AT4G03340, AT4G03965, AT4G04790, AT4G05497, AT4G08330,
AT4G08455, AT4G08867, AT4G09040, AT4G09649, AT4G10650, AT4G10740, AT4G10790, AT4G10800, AT4G10950, AT4G11160, AT4G11230, AT4G11450, AT4G11845, AT4G12010, AT4G13270, AT4G14020, AT4G14385, AT4G14390, AT4G14530, AT4G14695, AT4G14920, AT4G15010, AT4G15020, AT4G15475, AT4G15715,
AT4G15740, AT4G16180, AT4G16490, AT4G16650, AT4G17070, AT4G17140, AT4G17620, AT4G17650, AT4G17780, AT4G18060, AT4G18070, AT4G18335, AT4G18490, AT4G18950, AT4G19110, AT4G19112, AT4G20080, AT4G20330, AT4G20340, AT4G20690, AT4G20770, AT4G21660, AT4G21920, AT4G21926, AT4G22240,
AT4G22250, AT4G22650, AT4G22760, AT4G23820, AT4G23840, AT4G24025, AT4G24030, AT4G24730, AT4G25386, AT4G25580, AT4G26020, AT4G26400, AT4G26410, AT4G26670, AT4G26795, AT4G26800, AT4G27020, AT4G27840, AT4G28550, AT4G29480, AT4G29490, AT4G29548, AT4G29550, AT4G29590, AT4G29790,
AT4G30097, AT4G30100, AT4G30390, AT4G30540, AT4G30790, AT4G30845, AT4G30940, AT4G31510, AT4G32130, AT4G32272, AT4G32290, AT4G32560, AT4G32680, AT4G33070, AT4G33100, AT4G33355, AT4G33760, AT4G33870, AT4G33905, AT4G33985, AT4G34090, AT4G34630, AT4G35130, AT4G35360, AT4G35370,
AT4G35500, AT4G35720, AT4G36150, AT4G36210, AT4G36270, AT4G36640, AT4G36660, AT4G37022, AT4G37480, AT4G37553, AT4G37660, AT4G38150, AT4G38780, AT4G38781, AT4G38790, AT4G39290, AT4G39300, AT4G39630, AT4G39672, AT4G39880, AT5G01175, AT5G01460, AT5G01760, AT5G01780, AT5G02060,
AT5G02090, AT5G02280, AT5G02430, AT5G02650, AT5G02960, AT5G02990, AT5G03020, AT5G03220, AT5G03345, AT5G04047, AT5G04520, AT5G04680, AT5G04750, AT5G05370, AT5G05480, AT5G05985, AT5G06280, AT5G06410, AT5G07135, AT5G07170, AT5G07360, AT5G07810, AT5G08630, AT5G08780, AT5G09443,
AT5G10340, AT5G10710, AT5G10900, AT5G10910, AT5G10980, AT5G11500, AT5G11870, AT5G12040, AT5G12400, AT5G13610, AT5G13845, AT5G14560, AT5G14680, AT5G14720, AT5G15060, AT5G15175, AT5G15220, AT5G16200, AT5G16210, AT5G16250, AT5G16280, AT5G16810, AT5G17110, AT5G17120, AT5G17980,
AT5G18190, AT5G18200, AT5G18245, AT5G18900, AT5G19670, AT5G19860, AT5G19950, AT5G19960, AT5G20790, AT5G21080, AT5G21090, AT5G21900, AT5G22070, AT5G22190, AT5G22820, AT5G24970, AT5G24980, AT5G25280, AT5G26610, AT5G27470, AT5G27750, AT5G28040, AT5G35730, AT5G36160, AT5G37270,
AT5G38690, AT5G38720, AT5G38730, AT5G39010, AT5G39020, AT5G39560, AT5G39570, AT5G40250, AT5G40520, AT5G40660, AT5G40670, AT5G41120, AT5G41130, AT5G41670, AT5G41680, AT5G42570, AT5G43140, AT5G43450, AT5G43540, AT5G43550, AT5G43720, AT5G43725, AT5G43730, AT5G43830, AT5G44005,
AT5G44760, AT5G45060, AT5G45360, AT5G45630, AT5G46630, AT5G47000, AT5G47030, AT5G47090, AT5G47210, AT5G47229, AT5G47430, AT5G47435, AT5G47970, AT5G48590, AT5G50360, AT5G50361, AT5G50460, AT5G51170, AT5G51180, AT5G51380, AT5G51795, AT5G51900, AT5G52410, AT5G52530, AT5G52540,
AT5G52580, AT5G52890, AT5G52970, AT5G53110, AT5G53270, AT5G53635, AT5G53640, AT5G53650, AT5G53680, AT5G54148, AT5G55510, AT5G56160, AT5G56670, AT5G56865, AT5G56880, AT5G56940, AT5G57181, AT5G58510, AT5G58520, AT5G58620, AT5G59060, AT5G59070, AT5G59400, AT5G59480, AT5G59732,
AT5G60060, AT5G60680, AT5G61360, AT5G61390, AT5G61400, AT5G61510, AT5G61520, AT5G61530, AT5G61540, AT5G61820, AT5G61830, AT5G61880, AT5G62360, AT5G62860, AT5G63135, AT5G63190, AT5G63290, AT5G63300, AT5G63370, AT5G63520, AT5G64010, AT5G64460, AT5G64600, AT5G65290, AT5G65380,
AT5G65440, AT5G65480, AT5G65490, AT5G65495, AT5G65560, AT5G66480, AT5G66790, AT5G66860, AT5G66900, AT5G67090, ATAN11, AtCDC48C, ATE1, ATE2, ATERDJ3B, ATG18C, ATG6, ATGRIP, ATKDSA2, ATL43, ATLP-1, ATMDAR2, ATMIN7, ATPC2, ATSMC2,
ATSYP24, ATTRX4, ATZW10, AUD1, AUF1, AUG2, BAG1, BAP1, BARD1, BCP1, BETA-OHASE 1, BETA-OHASE 2, BETA-TIP, BETA-UP, BGAL16, bHLH121, BLOS1, BNS, BPM2, BPM3, BS14A, BSK10, BSK9, BT2, BTS,
BZIP25, BZIP49, CBSX4, CCMH, CCP3, CCS52A2, CDKD1;1, CER9, CFIM-25, CHLI1, CHR23, CHX9, CIPK7, CK1, CKA3, CLE1, CLPP6, CLPR4, CML42, CNGC16, CNX3, COAD, COL3, COPT3, COR413-PM2,
CPK15, CPK20, CPL5, Cpn60alpha2, CPR5, CPSF73-I, CPSRP54, CRCK1, CRH1, CRK32, CRK36, CRR21, CRSH, CRT1, CRT3, CSLD1, CSLD5, CSLD6, CXE18, CXE5, CYC1BAT, CYCB1;4, CYP705A21, CYP76C7, CYP76G1,
CYP94D2, CYSA, DABB1, DAN1, DBP1, DER1, DFB, DGL1, DL3, DPA4, DPMS3, DRP3B, DUF2, E2F3, EDA35, EDL3, EGY2, EIF2 ALPHA, EIF3G1, ELF9, ELI3-2, EMB1075, emb1187, EMB1789, EMB2279,
EMB2770, EMB2804, EMB3123, EMB976, EME1B, EML1, ERD7, ERF1, ERF13, ERO1, ETP1, EXO70H3, EYA, FAB1D, FACE2, FADA, FBA2, FBP, FDM5, FEI1, FKBP15-2, FLA20, FLA3, FLS1, ftsh7,
FUC1, FUS6, FYPP3, GASA3, GATA4, GATA7, GATA9, GATL6, GAUT11, GCL2, GDC1, GGP3, GGT1, GGT2, GIP2, GLB3, GLIP6, GNA1, GRF8, GS1, GSL8, GSTF6, GSTF8, HAI1, HB-7,
HCC1, HDA08, HDA2, HDT4, HINT 2, HMA5, HMGB6, HPY2, HSF A4A, HSF3, HSP17.6A, Hsp70-2, HVA22G, ICK5, ICU2, IKU2, IMPA-6, ING1, IPK2a, ISU1, JAC1, KAB1, KAC2, KAI2, KAT3,
KCO6, KCS7, KRP2, LACS7, LBA1, LCBK1, LCR53, LGT8, LHT7, LOJ, LON2, LOX1, LPA3, LPLAT1, LPP2, LPPbeta, LQY1, LRX3, LTA2, LTI65, LWD2, MAP1B, MAP2A, MAPKKK14, MAPKKK19,
MAPR2, MAX2, MBD6, MBF1A, MCCA, MDA1, MEE31, MEE49, MEF3, MGP1, MGT6, MGT9, Mik, MIR866, MOR1, MORF4, MORF9, MOS6, MPK3, MSH4, MSH5, MSH7, MSL4, MSRB3, MTA,
MTHSC70-2, MTM1, MTN1, MUR3, NAC003, NAC032, NAC048, NACA3, NAI2, NAKR3, NAP12, NBP35, NCBP, NDB2, NDP1, NF-YB13, NF-YB3, NHX3, NHX8, NLP1, NMNAT, NP1, NPC4, NRPB6B, NRPD2B,
NTMC2T4, NTMC2T6.2, NUDX1, NYE1, OEP7, OLI2, OSB4, OTP85, P58IPK, P5CS2, PAO3, PAP13, PAP24, PBS3, PCME, PCR1, PCS2, pde191, PDE320, PDIL1-2, PEX11C, PEX11D, PEX22, PFI, PGGT-I,
PHOT2, PHS1, PI-4KBETA2, PIMT1, PIPK10, PK3, PLA2-BETA, PLDP2, PnsB1, POP1, PP2-B1, PP2-B10, PP2A-1, PP7, PPa2, PPC4, PQL3, PRA1.A2, PRA1.E, PRP39, PS2, PSD2, PUB17, PUR7, PYR4,
QQT1, QWRF9, RAB18, RABA2b, RABA4D, RABA5b, RABA5d, RALFL24, RALFL33, RARE1, RBL6, RDUF1, RECQI1, RFNR2, RHL41, RID3, RKP, RLP23, RNS2, ROP9, ROS3, RP2, RPA70D, RPL3P, RPL4,
rps15ab, rps15ae, RSH1, RTNLB3, RWA1, SAR1B, SAUL1, SBT3.5, SCL33, SCPL49, SCRL22, SD3, SDD1, SDH2-2, SDIR1, SEC3B, SEC6, SEC61 BETA, SEF, SEN2, SETH1, SHB, SHM4, SHM7, SHS1,
SIGF, SK13, SK16, SK19, SK3, SK5, SKIP2, SKIP3, SKIP4, SMO1-2, SNF7.1, SNOR30, SNRK2.3, SOS1, SOS2, SP1L2, SPHK1, SPPL5, SPX2, SQS1, SRX, STR16, SUV2, SVL4, SWEETIE,
SYN1, SYP72, TAF4, TAF7, TBL12, TEL1, TGH, THM1, Tic22-IV, TIFY10B, TIL1, TLP7, TO2, TOM22-I, TOM3, TOP3A, TOPP7, TPR1, TPR15, TPR6, TPS1, TPS11, TRANS11, TRB1, TRH1,
TRS120, TRX-M4, TTL, TTN1, TTN5, TTR1, TY1, ty2, UBC30, UBC32, UBC35, UBP11, UBP13, UBP6, UBP7, UBP8, UBQ10, UBQ5, UCH1, UGLYAH, UGT72E2, UGT73B3, UGT78D3, UGT85A4, ULP1D,
UMAMIT1, UMAMIT40, UMAMIT45, UNE18, UPL6, UVH3, VAMP712, VAMP714, VAP27-1, VCL1, VFB1, VFB2, VHP2;2, VIP3, VPS20.1, VPS20.2, VPS26A, VPS28-1, WDR5b, WIP2, WRI4, WRKY19, WRKY32, WRKY75, WTF1,
WYR, XF1, XIJ, YSL2, ZCW7, ZFP3, ZFP5, ZYP1a

Family: C2H2
Product: C2H2-like zinc finger protein
GEO sample: GSM1925223
